C6orf62 (Homo sapiens): relations recorded in MSigDB transcription factor motif sets

C6orf62 has its expression controlled by AR; ATP12A; CREB1; CRX; E4F1; EBF2; FOXA1; FOXJ2; FOXO4; GATA1; GATA4; GCM1; GTF3A; MECOM; MIF; NF1; NFE2L1; NFE2L2; NHLH1; NKX2-1; NR1H4; NR3C1; ONECUT1; PITX2; POU3F2.
C6orf62 has its expression controlled by REPIN1; SP1; TCF3; TFAP4; TP53; ZEB1; ZHX2; ZNF384.